regulation of type B pancreatic cell proliferation
Danio rerio, Gene Ontology annotations

Any process that modulates the frequency, rate or extent of type B pancreatic cell proliferation.

Identifier: GO:0061469
Parent terms: is a regulation of epithelial cell proliferation
Regulates: regulates type B pancreatic cell proliferation
Aspect: biological process
Evidence codes: IMP mutant phenotype

Genes annotated directly (1):
- bbs4 (Bardet-Biedl syndrome 4): acts upstream of or within, IMP PMID:26494903
